# myofibrillar myopathy 13 with rimmed vacuoles

Organism: Homo sapiens
Source: Rat Genome Database disease ontology annotations
Evidence codes: IAGP association of genotype and phenotype

A myofibrillar myopathy that is characterized by progressive muscle weakness and atrophy usually beginning in adulthood, although rare patients may have earlier onset, even in childhood and that has material basis in heterozygous mutation in the HSPB8 gene on chromosome 12q24.

Genes annotated directly (1):
- HSPB8 (heat shock protein family B (small) member 8): IAGP from ClinVar; IAGP from OMIM; IAGP from ClinVar PMID:25741868; 1 more

Identifier: DOID:0051045
Synonyms: MFM13; myofibrillar myopathy 13; rimmed vacuolar myopathy
Parent terms: is a autosomal dominant disease; is a myofibrillar myopathy
